GO term: DNA replication
Organism: Homo sapiens
Source: Gene Ontology annotations
Aspect: biological process
Evidence codes: IBA biological aspect of ancestor; IDA direct assay; IEA electronic annotation; IGI genetic interaction; IMP mutant phenotype; ISS sequence or structural similarity; NAS non-traceable author statement; TAS traceable author statement
The cellular metabolic process in which a cell duplicates one or more molecules of DNA. DNA replication begins when specific sequences, known as origins of replication, are recognized and bound by the origin recognition complex, and ends when the original DNA molecule has been completely duplicated and the copies topologically separated. The unit of replication usually corresponds to the genome of the cell, an organelle, or a virus. The template for replication can either be an existing DNA molecule or RNA.
Identifier: GO:0006260
Parent terms: is a DNA metabolic process
Child terms with annotated genes: DNA-templated DNA replication (146); DNA damage tolerance (36); DNA replication, removal of RNA primer (3); DNA synthesis involved in DNA replication (26)

Genes annotated directly (77):
- SLX4 (SLX4 structure-specific endonuclease subunit): involved in, NAS PMID:34804132; IEA
- CDC45 (cell division cycle 45): involved in, IDA PMID:22474384
- MCM7 (minichromosome maintenance complex component 7): involved in, IDA PMID:22474384; TAS PMID:8798650; IEA
- RPA1: involved in, IMP PMID:9430682; NAS PMID:9430682; IEA; IBA
- ZPR1 (ZPR1 zinc finger): acts upstream of or within positive effect, IMP PMID:17068332 | involved in, IEA
- CDK2 (cyclin dependent kinase 2): involved in, TAS PMID:19238148
- HELB (DNA helicase B): involved in, IMP PMID:12181327
- POLE (DNA polymerase epsilon, catalytic subunit): involved in, IMP PMID:16762037; TAS PMID:8486689; IEA
- RECQL (RecQ like helicase): involved in, IBA; IEA
- ASCC3 (activating signal cointegrator 1 complex subunit 3): involved in, NAS PMID:29997253
- TYMS (thymidylate synthetase): involved in, IDA PMID:22235121
- RBMS1 (RNA binding motif single stranded interacting protein 1): involved in, NAS PMID:7838710
- DBF4 (DBF4-CDC7 kinase regulatory subunit): involved in, TAS PMID:10373557
- PTMS (parathymosin): involved in, TAS PMID:10854063
- RECQL4 (RecQ like helicase 4): involved in, IMP (occurs in chromosome, telomeric region) PMID:22039056; IEA; IBA
- DHFR (dihydrofolate reductase): involved in, IDA PMID:22235121
- POLA2 (DNA polymerase alpha 2, accessory subunit): involved in, NAS PMID:8223465; IEA
- RFC5: involved in, NAS PMID:28199690; NAS PMID:8999859; IEA
- BLM (BLM RecQ like helicase): involved in, IEA; ISS (occurs in chromosome, telomeric region); IBA
- GINS3 (GINS complex subunit 3): involved in, NAS PMID:17467990; IDA PMID:22474384; IEA
- FEN1 (flap structure-specific endonuclease 1): involved in, TAS PMID:9778254; IBA
- RNASEH2A (ribonuclease H2 subunit A): involved in, TAS PMID:21177858; TAS PMID:9789007
- POLA1 (DNA polymerase alpha 1, catalytic subunit): involved in, IMP (happens during mitotic S phase) PMID:16762037; IMP PMID:31006512; IMP PMID:3917431; IMP PMID:4084590; 1 more
- KIN (Kin17 DNA and RNA binding protein): involved in, IDA PMID:12359749; IEA
- SSBP1 (single stranded DNA binding protein 1): involved in, IEA; IBA
- ORC5 (origin recognition complex subunit 5): involved in, NAS PMID:9765232; IEA
- TOP1MT (DNA topoisomerase I mitochondrial): involved in, IBA
- UPF1 (UPF1 RNA helicase and ATPase): involved in, IMP PMID:16488880
- RFC2: involved in, NAS PMID:28199690; IEA
- RECQL5 (RecQ like helicase 5): involved in, IMP PMID:22013166; IBA; IEA
- GINS2 (GINS complex subunit 2): involved in, NAS PMID:17467990; IDA PMID:22474384; IEA
- PCLAF (PCNA clamp associated factor): involved in, IDA PMID:23000965
- TICRR: involved in, IEA; ISS; IBA
- CHTF18 (chromosome transmission fidelity factor 18): involved in, NAS PMID:28199690
- AIRIM (AFG2 interacting ribosome maturation factor): involved in, IDA PMID:38554706
- DSCC1: involved in, NAS PMID:28199690
- ASCC2 (activating signal cointegrator 1 complex subunit 2): involved in, NAS PMID:29997253
- SLX1A (structure-specific endonuclease subunit SLX1A): involved in, NAS PMID:34804132
- SHMT1 (serine hydroxymethyltransferase 1): involved in, IDA PMID:22235121
- TOP1 (DNA topoisomerase I): involved in, IBA
- TREX1 (three prime repair exonuclease 1): involved in, NAS PMID:10391904
- MCM2 (minichromosome maintenance complex component 2): involved in, IDA PMID:22474384; TAS PMID:8175912; IEA
- ASCC1 (activating signal cointegrator 1 complex subunit 1): involved in, NAS PMID:29997253
- DNA2: involved in, IMP PMID:22570476
- RPA3: involved in, IMP PMID:9430682; NAS PMID:9430682; IEA; IBA
- POLL (DNA polymerase lambda): involved in, NAS PMID:10982892
- POLD1 (DNA polymerase delta 1, catalytic subunit): involved in, IMP PMID:16762037; TAS PMID:9620226
- MCM6 (minichromosome maintenance complex component 6): involved in, IDA PMID:22474384; NAS PMID:9286856; IEA
- NAP1L1 (nucleosome assembly protein 1 like 1): involved in, TAS PMID:8297347
- SET (SET nuclear proto-oncogene): involved in, TAS PMID:7753797
- MCM4 (minichromosome maintenance complex component 4): involved in, IDA PMID:22474384; NAS PMID:9465298; IEA
- RFC4: involved in, NAS PMID:28199690; IEA
- GINS1 (GINS complex subunit 1): involved in, NAS PMID:17467990; IDA PMID:22474384; IEA
- CINP (cyclin dependent kinase 2 interacting protein): involved in, IDA PMID:38554706
- AFG2B (AAA ATPase AFG2B): involved in, IDA PMID:38554706
- DUT (deoxyuridine triphosphatase): involved in, TAS PMID:1325640
- CHEK1 (checkpoint kinase 1): involved in, TAS
- ATR (ATR checkpoint kinase): involved in, TAS; IEA
- CHTF8 (chromosome transmission fidelity factor 8): involved in, NAS PMID:28199690
- DONSON: involved in, IMP PMID:28191891
- AFG2A (AAA ATPase AFG2A): involved in, IDA PMID:38554706; IEA
- WRN (WRN RecQ like helicase): involved in, IMP PMID:12882351; IEA; ISS (occurs in chromosome, telomeric region); IBA
- MCM3 (minichromosome maintenance complex component 3): involved in, IDA PMID:22474384; IEA
- CDK1 (cyclin dependent kinase 1): involved in, TAS PMID:21655336
- ORC3 (origin recognition complex subunit 3): involved in, TAS PMID:10402192; IEA
- RFC3: involved in, NAS PMID:28199690; IDA PMID:9488738; IEA
- GRWD1 (glutamate rich WD repeat containing 1): involved in, IMP PMID:25990725
- POLE3 (DNA polymerase epsilon 3, accessory subunit): involved in, TAS PMID:10801849
- POLE2 (DNA polymerase epsilon 2, accessory subunit): involved in, TAS PMID:9405441; IEA
- FYRD1 (FYRN and FYRC domains INO80 complex interactor 1): involved in, IMP PMID:17110379
- GINS4 (GINS complex subunit 4): involved in, NAS PMID:17467990; IDA PMID:22474384
- POLD2 (DNA polymerase delta 2, accessory subunit): involved in, TAS PMID:8530069; IEA
- MCM5 (minichromosome maintenance complex component 5): involved in, IDA PMID:22474384; TAS PMID:8751386; IEA
- NT5M (5',3'-nucleotidase, mitochondrial): involved in, TAS PMID:10899995
- FAM111A (FAM111 trypsin like peptidase A): involved in, IMP PMID:24561620
- RPA4: involved in, IEA; IBA
- RPA2: involved in, IDA PMID:2406247; IMP PMID:9430682; NAS PMID:9430682; IEA; 1 more

Genes annotated directly: involved in, IEA (16):
- WRNIP1 (WRN helicase interacting protein 1)
- ORC4 (origin recognition complex subunit 4)
- POLD4 (DNA polymerase delta 4, accessory subunit)
- RTEL1 (regulator of telomere elongation helicase 1)
- POLG (DNA polymerase gamma, catalytic subunit)
- ORC2 (origin recognition complex subunit 2)
- ADRA2A (adrenoceptor alpha 2A)
- POLD3 (DNA polymerase delta 3, accessory subunit)
- POLQ (DNA polymerase theta)
- ORC6 (origin recognition complex subunit 6)
- VCP (valosin containing protein)
- GMNC (geminin coiled-coil domain containing)
- POLN (DNA polymerase nu)
- TWNK (twinkle mtDNA helicase)
- RFC1
- MCM10

Shown not to apply (2):
MCM8, MCM9

Complexes and other annotated entities (7):
- GINS complex: involved in, NAS PMID:17467990
- DNA replication factor C complex, CHTF18 variant: involved in, NAS PMID:28199690
- Replication protein A complex, RPA2 variant: involved in, NAS PMID:9430682
- AFG2A (AAA ATPase AFG2A): involved in, IDA PMID:38554706; IEA
- CMG helicase complex: involved in, IDA PMID:22474384
- ASCC DNA alkylation repair complex: involved in, NAS PMID:29997253
- SLX1-SLX4 structure-specific endonuclease complex: involved in, NAS PMID:34804132

Further genes annotated to more specific terms (118):
PRIM1, POLK, BRCA1, ERVK-19, XRCC3, PARP1, RAD51, SPRTN, ORC1, ASF1A, MCM9, RAD50, RBX1, BAZ1A, RFWD3, MSH2, DDB1, NYNRIN, POLB, POLE4, PRIM2, MCM8, RAD18, PARP10, RRM1,
OOEP, REV3L, ERVK-10, TRAIP, LRWD1, POLI, UBE2A, FAM111B, HLTF, BARD1, CHRAC1, TONSL, WDR18, NUCKS1, CDC34, LIG1, MUS81, AKTIP, ATRX, POLRMT, EME2, MMS22L, FBH1, POLDIP2, ERVK-8,
ERVK-18, UBE2V1, MRE11, CUL4A, BRCA2, WDR33, LIG3, POLH, RCHY1, MGME1, REV1, ATAD5, CENPS, EXO1, RAD51C, NOC3L, TIMELESS, DTL, TOPBP1, BOD1L1, UBE2B, WDHD1, SLFN11, FAAP20, RBBP8,
EXD2, PHIP, CUL4B, TIPIN, ETAA1, ERVK-7, RRM2B, FANCM, CARM1, DDX11, GEN1, ERVK-11, CDT1, SMARCAL1, CTBP1-DT, USP10, PRIMPOL, POLG2, HERVK_113, TK1, MAD2L2, ERVK-6, CDK9, PCNA, A0AAQ5BHU3,
UBE2V2, PURA, CDC6, PNKP, ZBTB1, CENPX, MCMBP, SAMHD1, UBE2N, CDK2AP1, NBN, ERVK-25, EME1, USP43, SETMAR, ZRANB3, KHDC3L, RNASEH1
